# GOCC_SITE_OF_DNA_DAMAGE

Organism: Mus musculus
Source: MSigDB 2026.2.Mm, GO cellular component

site of DNA damage

Members (144):
- Parp3 (poly (ADP-ribose) polymerase family, member 3)
- Nabp2 (nucleic acid binding protein 2)
- Rnf169 (ring finger protein 169)
- Kat5 (K(lysine) acetyltransferase 5)
- Inip (INTS3 and NABP interacting protein)
- Arpc2 (actin related protein 2/3 complex, subunit 2)
- Rhno1 (RAD9-HUS1-RAD1 interacting nuclear orphan 1)
- Topbp1 (topoisomerase (DNA) II binding protein 1)
- Cbx1 (chromobox 1)
- Cbx5 (chromobox 5)
- Asf1a (anti-silencing function 1A histone chaperone)
- Peli1 (pellino 1)
- Rpa1 (replication protein A1)
- Sirt7 (sirtuin 7)
- Ints3 (integrator complex subunit 3)
- Hrob (homologous recombination factor with OB-fold)
- Ubqln4 (ubiquilin 4)
- Dmc1 (DNA meiotic recombinase 1)
- Atm (ataxia telangiectasia mutated)
- Paxx (non-homologous end joining factor)
- Actr3 (ARP3 actin-related protein 3)
- Parp1 (poly (ADP-ribose) polymerase family, member 1)
- Rnf138 (ring finger protein 138)
- Brca2 (breast cancer 2, early onset)
- Shld3 (shieldin complex subunit 3)
- Mbtd1 (mbt domain containing 1)
- Wrap53 (WD repeat containing, antisense to Trp53)
- Spo11 (SPO11 initiator of meiotic double stranded breaks)
- Trp53bp1 (transformation related protein 53 binding protein 1)
- Uimc1 (ubiquitin interaction motif containing 1)
- Xpc (xeroderma pigmentosum, complementation group C)
- Exd2 (exonuclease 3'-5' domain containing 2)
- Actr2 (actin related protein 2)
- Trp53 (transformation related protein 53)
- Arpc1a (actin related protein 2/3 complex, subunit 1A)
- Nhej1 (non-homologous end joining factor 1)
- Poll (polymerase (DNA directed), lambda)
- Aunip (aurora kinase A and ninein interacting protein)
- Brme1 (break repair meiotic recombinase recruitment factor 1)
- Rad54b (RAD54 homolog B (S. cerevisiae))
- Rad51 (RAD51 recombinase)
- Fh1 (fumarate hydratase 1)
- Rbbp8 (retinoblastoma binding protein 8, endonuclease)
- Pnkp (polynucleotide kinase 3'- phosphatase)
- Parp9 (poly (ADP-ribose) polymerase family, member 9)
- Polq (polymerase (DNA directed), theta)
- Chd1l (chromodomain helicase DNA binding protein 1-like)
- Hpf1 (histone PARylation factor 1)
- Rnf8 (ring finger protein 8)
- Ddb1 (damage specific DNA binding protein 1)
- Sirt6 (sirtuin 6)
- Cbx3 (chromobox 3)
- Hus1b (HUS1 checkpoint clamp component B)
- Hells (helicase, lymphoid specific)
- Rfwd3 (ring finger and WD repeat domain 3)
- Brd9 (bromodomain containing 9)
- Rad50 (RAD50 double strand break repair protein)
- Xrcc5 (X-ray repair complementing 5)
- Cul5 (cullin 5)
- Nabp1 (nucleic acid binding protein 1)
- Polh (polymerase (DNA directed), eta (RAD 30 related))
- Setmar (SET domain without mariner transposase fusion)
- Mad2l2 (MAD2 mitotic arrest deficient-like 2)
- Shld2 (shieldin complex subunit 2)
- Uvssa (UV stimulated scaffold protein A)
- Arpc4 (actin related protein 2/3 complex, subunit 4)
- Rnf168 (ring finger protein 168)
- Aff1 (AF4/FMR2 family, member 1)
- Smarcal1 (SNF2 related chromatin remodeling ATPase like 1)
- Aplf (aprataxin and PNKP like factor)
- Stk38 (serine/threonine kinase 38)
- Slfn9 (schlafen 9)
- Hus1 (HUS1 checkpoint clamp component)
- Atr (ataxia telangiectasia and Rad3 related)
- Firrm (FIGNL1 interacting regulator of recombination and mitosis)
- Ercc6 (excision repair cross-complementing rodent repair deficiency, complementation group 6)
- Tonsl (tonsoku-like, DNA repair protein)
- Eloa (elongin A)
- Kdm4d (lysine (K)-specific demethylase 4D)
- Adprs (ADP-ribosylserine hydrolase)
- Slfn8 (schlafen 8)
- Cyren (cell cycle regulator of NHEJ)
- Kat7 (K(lysine) acetyltransferase 7)
- Ufl1 (UFM1 specific ligase 1)
- Arpc3 (actin related protein 2/3 complex, subunit 3)
- Iffo1 (intermediate filament family orphan 1)
- Zmynd8 (zinc finger, MYND-type containing 8)
- Rif1 (replication timing regulatory factor 1)
- Arpc5 (actin related protein 2/3 complex, subunit 5)
- Macroh2a1 (macroH2A.1 histone)
- Samhd1 (SAM domain and HD domain, 1)
- Parp2 (poly (ADP-ribose) polymerase family, member 2)
- Prpf19 (pre-mRNA processing factor 19)
- Was (Wiskott-Aldrich syndrome)
- H2ax (H2A.X variant histone)
- Polk (polymerase (DNA directed), kappa)
- Traip (TRAF-interacting protein)
- Smc6 (structural maintenance of chromosomes 6)
- Rad54l (RAD54 like (S. cerevisiae))
- Phf1 (PHD finger protein 1)
- Rpa2 (replication protein A2)
- Rev1 (REV1, DNA directed polymerase)
- Rpa3 (replication protein A3)
- Mms22l (MMS22-like, DNA repair protein)
- Vcp (valosin containing protein)
- Esco2 (establishment of sister chromatid cohesion N-acetyltransferase 2)
- Ercc8 (excision repaiross-complementing rodent repair deficiency, complementation group 8)
- Xrcc1 (X-ray repair complementing 1)
- Helq (helicase, POLQ-like)
- Zbtb7a (zinc finger and BTB domain containing 7a)
- Chd4 (chromodomain helicase DNA binding protein 4)
- Rad17 (RAD17 checkpoint clamp loader component)
- Nbn (nibrin)
- Mre11a (MRE11A homolog A, double strand break repair nuclease)
- Smarcad1 (SNF2 related chromatin remodeling ATPase with DExD box 1)
- Lmna (lamin A)
- Cdkl5 (cyclin dependent kinase like 5)
- Timeless (timeless circadian clock 1)
- Smchd1 (SMC hinge domain containing 1)
- Shld1 (shieldin complex subunit 1)
- Oard1 (O-acyl-ADP-ribose deacylase 1)
- Rbx1 (ring-box 1)
- Rad52 (RAD52 homolog, DNA repair protein)
- Dynll1 (dynein light chain LC8-type 1)
- Cntd1 (cyclin N-terminal domain containing 1)
- Slf1 (SMC5-SMC6 complex localization factor 1)
- Aim2 (absent in melanoma 2)
- Smc5 (structural maintenance of chromosomes 5)
- Nkx3-1 (NK3 homeobox 1)
- Wdr76 (WD repeat domain 76)
- Slf2 (SMC5-SMC6 complex localization factor 2)
- Spindoc (spindlin interactor and repressor of chromatin binding)
- Xrcc4 (X-ray repair complementing 4)
- Ddb2 (damage specific DNA binding protein 2)
- Cgas (cyclic GMP-AMP synthase)
- Rad18 (RAD18 E3 ubiquitin protein ligase)
- Helb (helicase (DNA) B)
- Mdc1 (mediator of DNA damage checkpoint 1)
- Rev3l (REV3 like, DNA directed polymerase zeta catalytic subunit)
- Smarca5 (SNF2 related chromatin remodeling ATPase 5)
- Htatsf1 (HIV TAT specific factor 1)
- Wdr70 (WD repeat domain 70)
- Epc1 (enhancer of polycomb homolog 1)
- Atf2 (activating transcription factor 2)

Exact source: GO:0090734
